Compound: PD233572
Species: Homo sapiens
Database: Probes & Drugs

Targets (4):
- ALDH1A1 (aldehyde dehydrogenase 1 family member A1): biochemical pActivity 4.7
- KDM4E (lysine demethylase 4E): biochemical pActivity 4.6
- MAPT (microtubule associated protein tau): biochemical pActivity 5.45
- TGR: biochemical pActivity 6.35
